Pathway: NGF
Species: Homo sapiens
Database: Institute of Bioinformatics, Enrichment Map gene sets

Genes (7):
MAP2K1 SP1 MAPK3 FRS2 PRKCI CREB1 MAPK1
